# Leukemia_Li02_16genes

Organism: Homo sapiens
Source: GeneSigDB
Tissue: Leukemia
Study organism: Human
Platform: Custom cDNA Array
Source paper: PMID 12041670, Table31

Table 3. Partially Up-Regulated Genes in Patients with CML *Shown is a subset of genes with elevated expression in samples from patients with CML relative to a normal control. Provided are accession numbers  gene products  and the average ratio of expression levels in CML.

Genes (14):
ZNF267, ZNF133, GYG1, TP53BP1, TBP, HMGB2, NR2F2, PPP2R5A, SMARCA2, DNA2, CCNB1, PIK3C3, ZNF7, UBE2A
